# autosomal dominant nonsyndromic deafness 64

Organism: Xenopus tropicalis
Source: Alliance of Genome Resources disease annotations
Evidence codes: IEA electronic annotation

An autosomal dominant nonsyndromic deafness that has material basis in mutation in the DIABLO gene on chromosome 12q24.

Associated genes (1):
- diablo (diablo, IAP-binding mitochondrial protein): implicated via orthology, IEA based on DIABLO (Hsa)

Identifier: DOID:0110585
Synonyms: autosomal dominant deafness 64; autosomal dominant nonsyndromic hearing loss 64; DFNA64
Parent terms: is a autosomal dominant nonsyndromic deafness
